HP_POSTURAL_INSTABILITY
Homo sapiens, MSigDB 2026.2.Hs, Human Phenotype Ontology

Postural instability. A tendency to fall or the inability to keep oneself from falling; imbalance. The retropulsion test is widely regarded as the gold standard to evaluate postural instability, Use of the retropulsion test includes a rapid balance perturbation in the backward direction, and the number of balance correcting steps (or total absence thereof) is used to rate the degree of postural instability. Healthy subjects correct such perturbations with either one or two large steps, or without taking any steps, hinging rapidly at the hips while swinging the arms forward as a counterweight. In patients with balance impairment, balance correcting steps are often too small, forcing patients to take more than two steps. Taking three or more steps is generally considered to be abnormal, and taking more than five steps is regarded as being clearly abnormal. Markedly affected patients continue to step backward without ever regaining their balance and must be caught by the examiner (this would be called true retropulsion). Even more severely affected patients fail to correct entirely, and fall backward like a pushed toy soldier, without taking any corrective steps. [PMID:25613349]

Exact source: HP:0002172

Members (111):
- CSF1R (colony stimulating factor 1 receptor)
- ERCC1 (ERCC excision repair 1, endonuclease non-catalytic subunit)
- ABCC6 (ATP binding cassette subfamily C member 6)
- PLA2G6 (phospholipase A2 group VI)
- ATXN2 (ataxin 2)
- MT-TT (mitochondrially encoded tRNA threonine)
- ABCC9 (ATP binding cassette subfamily C member 9)
- ABCB7 (ATP binding cassette subfamily B member 7)
- PINK1 (PTEN induced kinase 1)
- DNAJC6 (DnaJ heat shock protein family (Hsp40) member C6)
- LSM7 (LSM7 homolog, U6 small nuclear RNA and mRNA degradation associated)
- ATP13A2 (ATPase cation transporting 13A2)
- SCN2A (sodium voltage-gated channel alpha subunit 2)
- GARS1 (glycyl-tRNA synthetase 1)
- MME (membrane metalloendopeptidase)
- ATXN8OS (ATXN8 opposite strand lncRNA)
- VPS35 (VPS35 retromer complex component)
- SLC30A10 (solute carrier family 30 member 10)
- COQ2 (coenzyme Q2, polyprenyltransferase)
- DDHD1 (DDHD domain containing 1)
- ATXN8 (ataxin 8)
- ERCC6 (ERCC excision repair 6, chromatin remodeling factor)
- LCA5 (lebercilin LCA5)
- ATP1A3 (ATPase Na+/K+ transporting subunit alpha 3)
- ENPP1 (ectonucleotide pyrophosphatase/phosphodiesterase 1)
- SYNJ1 (synaptojanin 1)
- ACBD6 (acyl-CoA binding domain containing 6)
- ADAT3 (adenosine deaminase tRNA specific 3)
- RFC1 (replication factor C subunit 1)
- PMP22 (peripheral myelin protein 22)
- NAA60 (N-alpha-acetyltransferase 60, NatF catalytic subunit)
- RNASEH1 (ribonuclease H1)
- TBP (TATA-box binding protein)
- PARK7 (Parkinsonism associated deglycase)
- LAMB1 (laminin subunit beta 1)
- HTRA2 (HtrA serine peptidase 2)
- NIPA1 (NIPA magnesium transporter 1)
- COL4A1 (collagen type IV alpha 1 chain)
- CABP4 (calcium binding protein 4)
- ERCC8 (ERCC excision repair 8, CSA ubiquitin ligase complex subunit)
- SPG7 (SPG7 matrix AAA peptidase subunit, paraplegin)
- TIMM8A (translocase of inner mitochondrial membrane 8A)
- EZH2 (enhancer of zeste 2 polycomb repressive complex 2 subunit)
- LRAT (lecithin retinol acyltransferase)
- RAB32 (RAB32, member RAS oncogene family)
- POU3F3 (POU class 3 homeobox 3)
- DNAJC13 (DnaJ heat shock protein family (Hsp40) member C13)
- XPR1 (xenotropic and polytropic retrovirus receptor 1)
- PRRT2 (proline rich transmembrane protein 2)
- NOTCH3 (notch receptor 3)
- OPHN1 (oligophrenin 1)
- RPE65 (retinoid isomerohydrolase RPE65)
- PRKAR1B (protein kinase cAMP-dependent type I regulatory subunit beta)
- ATXN3 (ataxin 3)
- RUBCN (rubicon autophagy regulator)
- ERCC4 (ERCC excision repair 4, endonuclease catalytic subunit)
- OTX2 (orthodenticle homeobox 2)
- CACNB4 (calcium voltage-gated channel auxiliary subunit beta 4)
- SDHA (succinate dehydrogenase complex flavoprotein subunit A)
- PODXL (podocalyxin like)
- MAPT (microtubule associated protein tau)
- PDGFB (platelet derived growth factor subunit B)
- CHCHD2 (coiled-coil-helix-coiled-coil-helix domain containing 2)
- FBXO7 (F-box protein 7)
- TRPC3 (transient receptor potential cation channel subfamily C member 3)
- NIPA2 (NIPA magnesium transporter 2)
- KCNJ13 (potassium inwardly rectifying channel subfamily J member 13)
- PTRHD1 (peptidyl-tRNA hydrolase domain containing 1)
- TUBG1 (tubulin gamma 1)
- PRPH2 (peripherin 2)
- CXCR4 (C-X-C motif chemokine receptor 4)
- NPHP1 (nephrocystin 1)
- RAB39B (RAB39B, member RAS oncogene family)
- CACNA1C (calcium voltage-gated channel subunit alpha1 C)
- ALDH18A1 (aldehyde dehydrogenase 18 family member A1)
- NF2 (NF2, moesin-ezrin-radixin like (MERLIN) tumor suppressor)
- ATP1A2 (ATPase Na+/K+ transporting subunit alpha 2)
- EIF4G1 (eukaryotic translation initiation factor 4 gamma 1)
- LRRK2 (leucine rich repeat kinase 2)
- PRKN (parkin RBR E3 ubiquitin protein ligase)
- SCN1A (sodium voltage-gated channel alpha subunit 1)
- SNCAIP (synuclein alpha interacting protein)
- ALMS1 (ALMS1 centrosome and basal body associated protein)
- GBA1 (glucosylceramidase beta 1)
- NR4A2 (nuclear receptor subfamily 4 group A member 2)
- SPATA7 (spermatogenesis associated 7)
- VPS13C (vacuolar protein sorting 13 homolog C)
- MPV17 (mitochondrial inner membrane protein MPV17)
- KCND3 (potassium voltage-gated channel subfamily D member 3)
- KCNQ2 (potassium voltage-gated channel subfamily Q member 2)
- KCNA1 (potassium voltage-gated channel subfamily A member 1)
- TAF1 (TATA-box binding protein associated factor 1)
- MAB21L1 (mab-21 like 1)
- SNCA (synuclein alpha)
- PDGFRB (platelet derived growth factor receptor beta)
- SLC20A2 (solute carrier family 20 member 2)
- PNKP (polynucleotide kinase 3'-phosphatase)
- COQ4 (coenzyme Q4)
- KCNC3 (potassium voltage-gated channel subfamily C member 3)
- ATN1 (atrophin 1)
- JAM2 (junctional adhesion molecule 2)
- SLC9A6 (solute carrier family 9 member A6)
- CACNA1A (calcium voltage-gated channel subunit alpha1 A)
- UCHL1 (ubiquitin C-terminal hydrolase L1)
- APTX (aprataxin)
- FMR1 (fragile X messenger ribonucleoprotein 1)
- EPG5 (ectopic P-granules 5 autophagy tethering factor)
- STUB1 (STIP1 homology and U-box containing protein 1)
- ADH1C (alcohol dehydrogenase 1C (class I), gamma polypeptide)
- GIGYF2 (GRB10 interacting GYF protein 2)
- MYORG (myogenesis regulating glycosidase)
